# FRA10AC1

Organism: Homo sapiens
Source: miEAA, miRTarBase mature

microRNAs (2):
- hsa-miR-128-3p
- hsa-miR-181a-5p
